microRNA set: regulation of phosphorylation
Species: Mus musculus
Database: miEAA, miRPathDB GO Biological process mature

microRNAs (2):
mmu-miR-1948-3p, mmu-miR-2861
